Organism: Homo sapiens
Source: Harmonizome dataset NURSA Protein Complexes
Set type: protein complex
Association: protein-protein complex associations by identification of protein in complex recovered using IP-MS
Measurement: protein complex by immuno-precipitation followed by mass spectrometry

Genes (44):
C4B, CCT4, CLTC, DDB1, DDX17, DDX5, EEF1A1, EEF1A2, EPRS1, FJX1, HNRNPF, HNRNPK, HRNR, HSP90AB1, HSPA1B, HSPA2, HSPA5, HSPA6, HSPA8, KDM4B, KHSRP, KLHL38, LIMS2, LMNA, LYZ,
MYH9, MYL12A, NIPBL, NPM1, NUCLEOLIN, NUMA1, PCMT1, PTPRM, RBBP7, RPL11, RPL7, SMARCE1, TOP2A, TUBA3E, TUBB2A, TUBB4B, TUBB6, XRCC5, ZNF414

Set: BL3721 (KDM4B)
